Organism: Mus musculus (genes given as human orthologs)
Source: Harmonizome dataset MPO Gene-Phenotype Associations
Set type: phenotype
Association: gene-phenotype associations from phenotyping studies of knockout mice
Measurement: association by various assays depending on phenotype

Genes (17):
- COL11A1 (collagen type XI alpha 1 chain)
- COL9A1 (collagen type IX alpha 1 chain)
- COL11A2 (collagen type XI alpha 2 chain)
- PRG4 (proteoglycan 4)
- FLNB (filamin B)
- GDF6 (growth differentiation factor 6)
- FMOD (fibromodulin)
- GUSB (glucuronidase beta)
- SMAD3 (SMAD family member 3)
- GDF5 (growth differentiation factor 5)
- HOXC10 (homeobox C10)
- COL2A1 (collagen type II alpha 1 chain)
- ARSB (arylsulfatase B)
- FGFR3 (fibroblast growth factor receptor 3)
- PTH1R (parathyroid hormone 1 receptor)
- MMP2 (matrix metallopeptidase 2)
- CAV1 (caveolin 1)

Set: abnormal hyaline cartilage morphology
any structural anomaly of the bluish-white, glassy, translucent nonvascular, resilient, flexible connective tissue; found primarily in articular cartilage, costal cartilages, the nasal septum, the larynx, and the trachea (Mammalian Phenotype Ontology, MP_0006429)
Link: http://www.informatics.jax.org/searches/Phat.cgi?id=MP:0006429
